# abnormal RNA 5'-end processing

Organism: Schizosaccharomyces pombe
Source: PomBase single-locus phenotype annotations

A cellular process phenotype observed in the vegetative growth phase of the life cycle in which formation of the mature 5' end of an RNA molecule is abnormal.

Genes whose perturbation gives this phenotype (1):
- hst4 (histone deacetylase, Sirtuin family, NAD-dependent Hst4): hst4delta (deletion, Other) PMID:17446861

Identifier: FYPO:0004492
Synonyms: abnormal RNA 5'-end processing during vegetative growth
Parent terms: is a abnormal RNA processing
